Disease: Stress Fractures
Species: Homo sapiens
Database: Rat Genome Database disease ontology annotations
Description: Fractures due to the strain caused by repetitive exercise. They are thought to arise from a combination of MUSCLE FATIGUE and bone failure, and occur in situations where BONE REMODELING predominates over repair. The most common sites of stress fractures are the METATARSUS; FIBULA; TIBIA; and FEMORAL NECK.
Identifier: DOID:9003845
Synonyms: Fatigue Fracture; Fatigue Fractures; Insufficiency Fracture; Insufficiency Fractures; March Fracture; March Fractures
Parent terms: is a Bone Fractures
Evidence codes: ISO sequence orthology

Genes annotated directly (2):
- ACP5 (acid phosphatase 5, tartrate resistant): ISO PMID:19821772
- ENG (endoglin): disease progression, ISO PMID:23044046
